serine/threonine protein kinase complex (GO:1902554)
Homo sapiens, miEAA, GO Annotations indirect mature

microRNAs (205):
hsa-miR-4724-5p, hsa-miR-604, hsa-miR-877-5p, hsa-miR-4680-3p, hsa-miR-27b-3p, hsa-miR-5680, hsa-miR-4465, hsa-miR-6880-5p, hsa-miR-219b-3p, hsa-miR-6856-5p, hsa-miR-361-3p, hsa-miR-378h, hsa-miR-5011-5p, hsa-miR-490-3p, hsa-miR-6785-5p, hsa-miR-296-5p, hsa-miR-1278, hsa-miR-515-5p, hsa-miR-424-5p, hsa-miR-7157-5p, hsa-miR-219a-2-3p, hsa-miR-3671, hsa-miR-519d-5p, hsa-miR-5697, hsa-miR-195-5p,
hsa-miR-935, hsa-miR-200c-3p, hsa-miR-4468, hsa-miR-192-5p, hsa-miR-3689d, hsa-miR-363-3p, hsa-miR-129-5p, hsa-miR-378b, hsa-miR-124-3p, hsa-miR-4721, hsa-miR-199a-3p, hsa-miR-378i, hsa-miR-6086, hsa-miR-5698, hsa-miR-6752-3p, hsa-miR-4446-5p, hsa-miR-4660, hsa-miR-3941, hsa-miR-4756-3p, hsa-miR-10a-5p, hsa-miR-578, hsa-miR-26b-5p, hsa-miR-1185-2-3p, hsa-miR-6516-5p, hsa-miR-17-5p,
hsa-miR-193b-3p, hsa-miR-93-5p, hsa-miR-30c-5p, hsa-miR-5047, hsa-miR-5696, hsa-miR-539-5p, hsa-miR-6848-5p, hsa-miR-155-5p, hsa-miR-6890-3p, hsa-miR-6746-5p, hsa-miR-6867-5p, hsa-miR-28-3p, hsa-miR-378a-3p, hsa-miR-221-3p, hsa-miR-15a-5p, hsa-miR-6829-5p, hsa-miR-149-3p, hsa-miR-3943, hsa-miR-4446-3p, hsa-miR-4728-5p, hsa-miR-3141, hsa-miR-190a-3p, hsa-miR-3169, hsa-miR-7-5p, hsa-miR-6805-5p,
hsa-miR-6870-5p, hsa-miR-664b-3p, hsa-miR-1297, hsa-miR-500a-3p, hsa-miR-92a-3p, hsa-miR-1269b, hsa-miR-662, hsa-miR-30b-5p, hsa-miR-4515, hsa-miR-3919, hsa-miR-1301-3p, hsa-miR-340-5p, hsa-miR-452-5p, hsa-miR-4740-5p, hsa-miR-6887-5p, hsa-miR-378f, hsa-miR-665, hsa-miR-378c, hsa-miR-6883-5p, hsa-miR-3133, hsa-miR-103a-3p, hsa-miR-378d, hsa-miR-6792-5p, hsa-miR-150-5p, hsa-miR-6856-3p,
hsa-miR-186-5p, hsa-miR-16-5p, hsa-miR-4477b, hsa-miR-378e, hsa-miR-27a-3p, hsa-miR-1197, hsa-miR-362-3p, hsa-miR-8085, hsa-miR-138-2-3p, hsa-miR-4715-3p, hsa-miR-6499-3p, hsa-miR-3117-3p, hsa-miR-455-3p, hsa-miR-92b-3p, hsa-miR-4767, hsa-miR-500b-3p, hsa-miR-7847-3p, hsa-miR-26a-5p, hsa-miR-4530, hsa-miR-30e-5p, hsa-miR-152-3p, hsa-miR-375-3p, hsa-miR-619-3p, hsa-miR-6731-5p, hsa-miR-6777-3p,
hsa-miR-140-5p, hsa-miR-335-5p, hsa-miR-4310, hsa-miR-4700-3p, hsa-miR-6727-3p, hsa-miR-153-5p, hsa-miR-603, hsa-miR-451a, hsa-miR-1269a, hsa-miR-4694-5p, hsa-miR-1250-3p, hsa-miR-130b-3p, hsa-miR-7156-3p, hsa-miR-422a, hsa-let-7f-2-3p, hsa-miR-6083, hsa-miR-4722-3p, hsa-miR-6758-5p, hsa-miR-107, hsa-miR-6846-5p, hsa-miR-25-3p, hsa-miR-6851-5p, hsa-miR-651-3p, hsa-miR-6795-5p, hsa-miR-6840-3p,
hsa-miR-2467-5p, hsa-miR-6810-3p, hsa-miR-4639-3p, hsa-miR-873-5p, hsa-miR-30a-5p, hsa-miR-3679-3p, hsa-miR-203a-3p, hsa-miR-4428, hsa-miR-3178, hsa-miR-3674, hsa-miR-200b-3p, hsa-miR-580-3p, hsa-miR-519e-5p, hsa-miR-192-3p, hsa-miR-32-5p, hsa-miR-429, hsa-miR-574-5p, hsa-miR-15b-5p, hsa-miR-5695, hsa-miR-1288-3p, hsa-miR-19b-3p, hsa-miR-646, hsa-miR-5186, hsa-miR-4707-3p, hsa-miR-3191-3p,
hsa-miR-24-3p, hsa-miR-4789-5p, hsa-miR-579-3p, hsa-miR-6134, hsa-miR-7111-5p, hsa-miR-205-3p, hsa-miR-6783-5p, hsa-miR-4455, hsa-miR-8083, hsa-miR-377-5p, hsa-miR-1185-1-3p, hsa-miR-6801-3p, hsa-miR-526b-5p, hsa-miR-5093, hsa-miR-3690, hsa-miR-4286, hsa-miR-4723-5p, hsa-miR-497-5p, hsa-miR-19a-3p, hsa-miR-8485, hsa-miR-6736-3p, hsa-miR-367-3p, hsa-miR-4789-3p, hsa-miR-4759, hsa-miR-329-3p,
hsa-miR-548e-5p, hsa-miR-6825-5p, hsa-miR-6838-5p, hsa-miR-30d-5p, hsa-miR-34a-5p
